Organism: Homo sapiens
Source: Harmonizome dataset HMDB Metabolites of Enzymes
Set type: metabolite
Association: protein-metabolite associations by manual literature curation
Measurement: association by literature curation

Genes (8):
ACP6, AGK, ENPP6, LIPE, MGLL, MOGAT1, MOGAT2, MOGAT3

Set: MG(0:0/20:3(8Z,11Z,14Z)/0:0)
Link: http://www.hmdb.ca/metabolites/HMDB11547
